NLS-bearing protein import into nucleus (GO:0006607)
Drosophila melanogaster, FlyEnrichr library GO Biological Process 2018

Set type: genes annotated to a Gene Ontology biological process

Genes (13):
- Nup54 (Nucleoporin 54kD)
- Apl (Apollo)
- Rcc1 (Regulator of chromosome condensation 1)
- Nup358 (Nucleoporin 358kD)
- Karybeta3 (Karyopherin beta 3)
- Hsp83 (Heat shock protein 83)
- Nup153 (Nucleoporin 153kD)
- Arts (Artemis)
- Kap-alpha1 (karyopherin alpha1)
- CG8219 (uncharacterized protein)
- Tnpo (Transportin)
- Pen (Pendulin)
- Fs(2)Ket (Female sterile (2) Ketel)
